Organism: Homo sapiens
Source: Harmonizome dataset Guide to Pharmacology Protein Ligands of Receptors
Set type: ligand (protein)
Association: receptor-ligand (protein) associations by expert curation
Measurement: association by literature curation

Genes (4):
CCR5 CCR2 CCR3 CXCR3

Gene list: CCL11
chemokine (C-C motif) ligand 11. This antimicrobial gene is one of several chemokine genes clustered on the q-arm of chromosome 17. Chemokines form a superfamily of secreted proteins involved in immunoregulatory and inflammatory processes. The superfamily is divided into four subfamilies based on the arrangement of the N-terminal cysteine residues of the mature peptide. This chemokine, a member of the CC subfamily, displays chemotactic activity for eosinophils, but not mononuclear cells or neutrophils. This eosinophil-specific chemokine is thought to be involved in eosinophilic inflammatory diseases such as atopic dermatitis, allergic rhinitis, asthma and parasitic infections. [provided by RefSeq, Sep 2014] (NCBI Entrez Gene Database, 6356)
Link: http://www.guidetopharmacology.org/GRAC/LigandDisplayForward?ligandId=6356
